Organism: Rattus norvegicus
Source: miEAA, GO Annotations indirect mature

microRNAs (3):
- rno-miR-218a-5p
- rno-miR-181a-5p
- rno-miR-290

microRNA set: phospholipase C-activating G protein-coupled receptor signaling pathway (GO:0007200)
